Organism: Homo sapiens
Source: Enrichr library DisGeNET
Set type: genes associated with a disease
Resource: https://www.disgenet.org

Genes (684):
DELEC1, ABCB1, ABCC1, ABCC10, ABCG2, ABL1, ABO, ACAD10, ACE, ACVR1, ACVR2B, ACYP2, ADAMTS16, ADAMTS9, ADH1B, ADH1C, ADH4, AKAP12, AKR1A1, AKT1, ALB, ALDH1A1, ALDH2, ALOX15, ALOX15B,
ANGPT1, ANGPTL2, ANXA1, ANXA2, APC, AR, ARG1, ARHGAP24, ARTN, ASCC1, ATM, AURKA, AVP, AXL, BAG3, BAGE, BAGE4, BANF1, BCAP31, BCL10, BCL2, BCL2L1, BIRC5, BMI1, BMP6,
BNIP3, BRAP, BRCA1, BRCA2, BSG, CA9, CALCR, CALR, CASC2, CASC9, CASK, CASP10, CASP3, CASP8, CAV1, CCDC54, CCHCR1, CCK, CCL1, CCL21, CCN1, CCN2, CCN4, CCNA2, CCNB1,
CCND1, CCNG2, CCRL2, CD274, CD34, CD38, CD80, CDC20, CDC25B, CDC34, CDC42, CDCP1, CDH1, CDK14, CDK2, CDKN1A, CDKN1B, CDKN1C, CDKN2A, CDKN2B, CDKN3, CDX2, CEACAM3, CEACAM5, CEACAM7,
CEBPB, CELF1, CHEK2, CHFR, CHRM2, CHRNA3, CIB1, CKAP4, CLOCK, CLPTM1L, CNTN1, COMMD3-BMI1, CRCT1, CREBBP, CRISPLD2, CRNN, CRP, CRYZ, CSF2, CSNK1A1, CST3, CSTB, CTAG1A, CTAG1B, CTCFL,
CTHRC1, CTNNB1, CTSL, CTTN, CUL2, CXCL1, CXCL10, CXCL12, CXCL2, CXCR2, CXCR4, CYLD, CYP1A1, CYP1B1, CYP24A1, CYP2A6, CYP2C9, CYP2E1, DAB2, DACH1, DACT2, DAP, DAPK1, DCC, DCLK1,
DDX5, DEGS1, DFFA, DIABLO, DKK1, DLC1, DLEC1, DNAJB6, DNALI1, DNMT1, DNMT3B, DPEP1, DPYD, DSC2, E2F1, ECRG4, EEF1D, EEF1G, EFNB2, EGF, EGFR, EGR1, EIF2AK1, EIF2AK2, EIF4E,
EIF4EBP1, ELK1, EMP1, EMP3, ENG, EP300, EPCAM, EPHB2, EPHB4, EPHX1, ERBB2, ERBB3, ERBB4, ERCC1, ERCC2, ERCC4, ESR1, ETS1, EYA4, EZR, FARP2, FAS, FASLG, FAT4, FBXL19,
FBXO32, FBXW7, FCRL6, FEN1, FGF12, FGF13, FGF2, FGF3, FGF4, FGF7, FGFR1, FGFR2, FHIT, FLNB, FLT1, FOXA1, FOXC2, FOXF1, FOXK1, FRAT1, FSCN1, FSD1, FSD1L, FUS, FZD1,
FZD2, FZD5, FZD7, G6PD, GADD45A, GADD45B, GADD45G, GAEC1, GATA4, GATA5, GEMIN4, GJA1, GJB2, GLI1, GML, GNAS, GNL3, GOLPH3, GOSR1, GPR39, GRB7, GRP, GSK3B, GSN, GSTK1,
GSTM1, GSTM2, GSTM3, GSTO1, GSTP1, GSTT1, H2AX, HDAC9, HDGF, HEATR3, HECTD4, HGF, HIF1A, HLA-A, HLA-DRB1, HMGA2, HMOX1, HOOK2, HOTAIR, HOXA1, HOXA13, HPGDS, HPSE, HRAS, HSD17B6,
HSPB1, HSPB2, HSPB3, HSPG2, HTATIP2, HULC, ICAM1, ICAM2, ICAM3, IFNG, IFNGR1, IGF1, IGF1R, IGF2, IGFBP3, IL12B, IL12RB1, IL17D, IL18, IL1B, IL2, IL23R, IL27, IL32, IL5,
IL6, ING1, INHA, INTS2, IRF2, ISG15, IST1, ITK, ITPR2, IVL, JAK1, KCNH4, KCNH8, KCNQ1OT1, KCNQ2, KDR, KLF4, KRAS, KRT10, KRT16, KRT7, LAPTM4B, LATS2, LCN2, LEF1,
LGALS3, LGR5, LINC01194, LLGL1, LLGL2, LOXL2, LTBP4, LY6K, LZTS1, MAGEA3, MAGED1, MAL, MALAT1, MAN2C1, MAP2K7, MAP3K11, MAP3K7, MAPK1, MAPK14, MAPK7, MARCKSL1, MCM5, MDC1, MDM2, MEG3,
MET, MGMT, MIR107, MIR10B, MIR1207, MIR122, MIR1294, MIR139, MIR140, MIR141, MIR143, MIR145, MIR146A, MIR17HG, MIR183, MIR18A, MIR192, MIR195, MIR196A2, MIR200C, MIR203A, MIR205, MIR21, MIR214, MIR223,
MIR224, MIR27A, MIR296, MIR302B, MIR326, MIR340, MIR34A, MIR34B, MIR373, MIR375, MIR377, MIR382, MIR423, MIR429, MIR451A, MIR491, MIR499A, MIR593, MIR625, MIR93, MIR96, MIRLET7B, MIRLET7C, MIRLET7G, MIRLET7I,
MLH1, MLH3, MLRL, MMP1, MMP10, MMP13, MMP14, MMP2, MMP7, MMP9, MPO, MRPL28, MSH2, MSH3, MSLN, MSR1, MT-CO2, MTA1, MTDH, MTHFR, MTOR, MTR, MTTP, MUC1, MUC4,
MYC, MYDGF, NAF1, NANP, NANS, NAT2, NEIL1, NELFE, NFKB1, NKD2, NKX2-8, NOC3L, NOG, NOTCH1, NQO1, NQO2, NR0B1, NR1H2, NR1H4, NR3C1, NRDC, NXF1, NXT1, ODC1, OGG1,
OIP5, OPN1LW, OTUD4, OXA1L, PADI4, PAG1, PAH, PAQR3, PAX2, PCBP4, PCLAF, PCNA, PCYT1A, PDCD1LG2, PDE4D, PDGFRB, PDIK1L, PDK1, PDPK1, PECAM1, PEG10, PER2, PGF, PIK3CA, PIK3CB,
PIK3CD, PIK3CG, PIN1, PLCE1, PLCL1, PLG, PLK1, PLOD3, PMS1, POLB, POLI, POLR1H, POLR2E, POU2F1, POU5F1, PPARG, PPL, PPP3CA, PRDM2, PRDX1, PRDX5, PRKCA, PRKCI, PRM3, PROX1,
PRRX1, PSG2, PSMB8, PSMD10, PTEN, PTGS2, PTPN2, PUF60, QRSL1, RAB40B, RAC3, RAD23B, RAD51, RAD9A, RAF1, RAP1A, RARA, RARB, RASSF1, RASSF10, RASSF2, RB1, RBBP6, RBX1, RECK,
REG1A, RELN, RGS22, RHBDF2, RHOA, RIMS2, RIPK1, RIPK3, RIT1, RNF2, RNF6, RPE65, RPL34, RPS6KB1, RRAS2, RSRC2, RUNX1, RUNX3, S100A1, S100A14, S100A4, S100A9, S100B, SAFB, SAI1,
SATB1, SCGB3A1, SEC14L2, SEL1L, SEMA5B, SEMA6A, SERPINA13P, SETD2, SFN, SIRT1, SIRT6, SKP2, SLC12A9, SLC22A1, SLC22A17, SLC22A3, SLC2A9, SLC39A6, SLC3A2, SLC67A1, SLC6A8, SLC7A5, SLCO6A1, SMAD4, SMG1,
SMG6, SNCG, SOX17, SOX2, SOX6, SOX9, SPA17, SPHK1, SPINK7, SPP1, SPRR3, SRC, SSR1, SSX2, SSX2B, ST6GAL1, ST7, STAT3, STC2, STK11, STK31, STOM, SUB1, SUGP1, SULT1A1,
SYK, TAC1, TAP2, TENM3, TERC, TERT, TFF1, TFF2, TFF3, TFPI2, TGFA, TGFB1, TGFBI, TGFBR1, TGFBR2, TGM3, THRB, THSD1, THY1, TIMM8A, TIMP1, TIMP2, TLR4, TM4SF1, TMED5,
TMPRSS11A, TMPRSS11B, TMSB10, TNF, TNFRSF10B, TNFRSF11A, TNFRSF14, TNFSF10, TNIP1, TP53, TP53BP1, TP63, TP73, TPM2, TPX2, TRAF6, TRAFD1, TRAP1, TRBV20OR9-2, TSC1, TSPAN31, TTK, TUG1, TWIST1, TXNRD1,
TYMS, UBE2E2, UBE2K, UBE2L6, UBE2S, USO1, USP4, UVRAG, VASH1, VCP, VDR, VEGFA, VEGFC, VRK1, VTCN1, WDR20, WIF1, WLS, WNT1, WNT10A, WRN, WWOX, XAF1, XBP1, XIAP,
XPC, XRCC1, XRCC3, XRCC6, YAP1, ZBTB20, ZC3H12A, ZHX2, ZMAT3

Gene set: Esophageal carcinoma
